Organism: Homo sapiens
Source: Harmonizome dataset GO Biological Process Annotations 2015
Set type: biological process

Genes (90):
CXCL12, THBS4, TGFBR1, ANGPT1, FGF16, SEMA5A, ITGB3, FGF2, MYDGF, STAT1, CDH13, DLL4, PDCL3, SULF1, NR2F2, PRKCA, AKT1, CAV1, CNMD, XDH, APOH, HIF1A, BMPR2, ZNF580, ATP5F1A,
AIMP1, ARG1, FLT4, BMP4, CYBA, NF1, HTR2B, TNMD, CCL11, BMP6, PROX1, PTPRM, FGFR3, F3, AGGF1, CCL2, WNT2, KDR, TEK, THBS1, PDCD6, VIP, PRKD2, NRP2, GJA1,
RPTOR, NR4A1, ACVRL1, PPP1R16B, VASH1, BMP2, PRKD1, KRIT1, ARNT, WNT5A, JUN, APOE, EGFL7, SPARC, MTOR, RICTOR, ALDH1A2, SCG2, PDGFB, GDF2, EGR3, ATP5IF1, ECM1, PGF, HMGB2,
CCL26, VEGFA, ANG, VASH2, CAV2, CCL24, LRG1, FGF18, RGCC, PLXNB3, GHRL, CCR3, NRP1, NRARP, PDCD10

Gene list: regulation of endothelial cell proliferation
Any process that modulates the frequency, rate, or extent of endothelial cell proliferation. (Gene Ontology, GO_0001936)
Link: http://amigo.geneontology.org/amigo/term/GO:0001936
